GO term: UDP biosynthetic process
Species: Dictyostelium discoideum
Database: Gene Ontology annotations
Description: The chemical reactions and pathways resulting in the formation of UDP, uridine (5'-)diphosphate.
Identifier: GO:0006225
Synonyms: UDP anabolism; UDP biosynthesis; UDP formation; UDP synthesis
Parent terms: is a pyrimidine ribonucleoside diphosphate biosynthetic process; is a pyrimidine ribonucleotide biosynthetic process; is a UDP metabolic process
Aspect: biological process
Evidence codes: IBA biological aspect of ancestor; IDA direct assay

Genes annotated directly (1):
- pyrK (UMP-CMP kinase): involved in, IDA PMID:2156849; IBA
